microRNA set: GO0008630 dna damage response signal transduction resulting in induction of apoptosis
Species: Rattus norvegicus
Database: miEAA, miRWalk GO mature

microRNAs (5):
rno-miR-494-3p, rno-let-7e-5p, rno-let-7d-5p, rno-let-7e, rno-let-7a-5p
